Set: PMC8384902-mmc5.xlsx-H128_ASCL1_ChIP-Symbol_ASCL1
Species: Homo sapiens
Database: Harmonizome dataset Rummagene Transcription Factor Associations 2026
Study: PMC8384902
Set type: transcription factor
Association: gene-transcription factor associations from automated text-mining of biomedical literature
Measurement: association by text-mining

Genes (2000):
DAXX, LOC102724652, BRAT1, TPCN1, PROX1, HOXD1, DNAH1, TBC1D23, MTRFR, UCP2, MANBAL, H1-2, SEZ6, CASD1, CMBL, CORO2A, COXFA4L2, REV3L, TMEM120B, PDPK1, VAMP2, SNX17, TMED2, ZPR1, MSMP,
RPS27, CSNK2B, OR51F2, MTA2, PRMT3, H2AC16, MARVELD3, FZR1, FAM174C, RAD9A, GPANK1, SLC6A18, NRXN1, MZF1, COPS6, APC2, DNAJC8, ICA1, MRPL14, ZDHHC21, BORCS6, DMWD, H3C10, SLC44A2, PTGES3,
CRIP2, H2BC26, CRACR2B, TCP1, DYRK1B, ACOX1, RPS2, CAAP1, TRAF7, IRF2BP2, PIH1D1, SYNGR4, ZCCHC3, SMG9, SEC11C, MCM7, SMARCC2, CCDC107, STARD10, SRSF3, GDF5, DGKZ, BET1L, SLC2A8, TPM1,
FASTK, ALG2, ZNF568, H2AC25, MSI2, MTX1, DSP, TOMM20, TMC4, NRCAM, NR0B2, GFER, CXXC4, LENG9, SLC39A1, PTRH1, CPA2, BSG, RPL41, AP1B1, TMEM33, CRNKL1, MYL12A, CHCHD10, CFAP298,
TMEM278, R3HDM2, MYT1L, NKX2-1, TIMM44, FAM89B, RPL38, STIP1, SACK1H, NHLRC2, CDK5RAP3, ALG8, RNF187, EIF2B4, CUTA, PGLYRP4, TPRN, ASCC1, HCFC1R1, SDHAF2, SMARCB1, CNKSR3, PYCR2, MEPCE, PAF1,
ABHD8, ANAPC2, PEX16, ZFHX2, SAC3D1, MAT2A, CD151, PCBP4, KRTAP10-11, GIN1, PRX, USP21, SERGEF, PHF12, PPP1R3E, SEC22B, SND1, TMX1, ABCB9, DLX6, CAP1, TNPO2, GBA2, ACER2, PEDS1,
ABCD1, TRIM32, E2F2, KLHL32, PEDS1-UBE2V1, RGS16, ABHD14B, PSKH1, H3C3, DALRD3, CKS1B, CHTOP, PRDX5, ZNHIT2, CFAP68, CDC42BPG, ARAP1, MLLT11, DDC, MFSD12, ABHD14A, EEF1AKMT3, NAV1, FXYD6, FKBP2,
COPZ1, CBX7, RASSF6, ADCYAP1, SARS2, H2AC11, BRD9, HINT2, DNAJC4, MYLIP, DAPP1, QTGAL, CPSF7, ZNF706, CRTC2, S100A6, ELAVL4, FOXO6, SULT2B1, ADM5, PDE6D, ABHD2, SMARCA4, CARS2, DEDD2,
FBXO31, KLF1, BTG1, SNCAIP, ARHGAP22, KIFC3, C1RL, CCDC33, HEXIM2, TPMT, NABP2, CBX6, DDX39B, ZNF579, ADGRG1, PIK3R2, GPT, KCTD2, FXYD6-FXYD2, MRPS18B, ANAPC16, PSMD9, ATP6V0B, RNF170, ETS2,
COMT, AFF4, MPG, TM7SF2, USF1, TUBB, TMEM234, CARMIL1, DIPK1B, TRAF3IP2, MC1R, NARS1, TEDC2, RBM18, SOD2, MED29, NR4A3, TNRC6B, CREBL2, SMAD9, AMDHD2, ATOSB, H4C5, FASTKD5, CR1L,
CIDEC, SYCE2, XKR6, SLC29A1, FOXG1, MYCL, THTPA, ZMIZ2, KMT2A, RAD1, TUBB2B, CEACAM3, WDR6, TARBP2, ZNF517, LRRFIP1, DARS1, CCT5, TOB2, MRPL18, USP14, SQSTM1, SEM1, ZFPL1, ATF4,
PPIH, NDUFAF3, L3MBTL2, DPM3, CYC1, GOLGA1, CREB3L4, MRPL58, SLC35B2, ZP3, TAF10, JMJD1C, STK40, TPI1, ERI2, MKNK2, CLDN4, EPB41L4A, TMUB1, FOXJ3, CA8, HSPB1, CHD4, TSPAN4, CDK5R2,
DLL4, ACSS2, THAP1, GPAA1, SLC38A1, ACTL10, SERTAD3, BRSK1, SORBS2, ATP5F1B, MACC1, SEC14L1, CNOT3, CCDC40, ROCK1, LIFR, ATN1, CCNP, RERE, CCDC106, ACTG1, CACUL1, TAPBPL, KDM2B, TMEM41B,
SCN3A, GADD45GIP1, SAAL1, MTCL2, LSS, COX20, TGFBR3L, ARL4D, KRT18, MIEF1, AKT1S1, ENC1, CAPN1, FAM163B, AHRR, OGDH, MRPL51, PLEC, TSTD1, SCNN1A, CPT1C, BCAR3, HSPA1L, HSD17B8, SATB2,
RFX2, MIP, ZNF524, SLC36A4, CAPNS1, SSBP4, OCEL1, ACADVL, TMEM14C, ATG4D, AKAP8, SECISBP2, MSC, TNFRSF12A, VPS26C, HSP90B1, SRGAP1, IQCE, NECTIN2, ATP6V1G2, NRTN, PIDD1, MGAT4A, NUDT22, FUCA1,
ETNK1, FARSA, KDM5B, ISL1, DCLK2, BPHL, TTLL7, KIF16B, TRIP13, HNRNPLL, NUMBL, FANCA, PTBP1, SIRT2, MICAL1, TNFRSF11A, STXBP1, PRDX2, KLF13, MEN1, THAP11, SUPT6H, SHMT1, SPRYD3, TRMT112,
GET4, UHRF2, NCOR2, TIAM1, ARGLU1, LY6G5B, PRKCSH, NFKBIL1, EFNA3, ZNF84, WDR18, TXNIP, ACSF3, KCNH6, REXO5, EIF4A1, ESRRA, JADE2, SNAPC2, ANKRD17, CNIH2, ERF, CDKN2D, THOC6, CFAP61,
C14orf132, DUSP8, DCLRE1A, XRCC1, INPPL1, TFAP2A, C2CD5, HMSD, KRT86, ESYT1, MEX3A, MBD6, RHOF, DOHH, ATF5, COX6B2, PIP5KL1, ZNF428, ABR, TAF12, SCOC, TOX, MUC1, COG1, TTLL10,
SHTN1, H2BC3, FBXO40, MMP11, H3C6, SUPT5H, RANBP3, S100A5, HOXB2, FTSJ3, FOXA2, CRACDL, JTB, PFDN5, INHBE, HMCN2, FAF1, NHLRC3, SF3A2, MEGF11, PUF60, TAMALIN, KISS1R, SOWAHA, MYL12B,
ZNF608, RPS6KA4, PPP1R10, B3GNT5, TGIF1, EFNB3, ZNF34, ZNF581, CLDN7, ROBO1, CPNE1, MED4, PTDSS2, SIPA1L3, SHMT2, AMACR, RPS11, MAP3K14, CCDC15, HSD11B2, DXO, ADAMTSL4-AS2, DPYSL4, C12orf57, MAP1S,
PI4K2B, PLEKHB1, H4C11, AP2S1, TBL1XR1, CYB5R1, KLHL29, GOLM1, PROSER1, CLSTN1, SRM, RAB40C, IRGQ, MRPL20, TMCC2, RASSF1, CPLANE1, TBCC, SETD5, ISLR2, CACYBP, PTAR1, H3C1, BCAT2, PALM2AKAP2,
UQCC2, AHCY, CBFA2T2, TSKS, TLE5, SYTL3, WDR90, CHMP4C, THBS3, OSBPL5, RPLP2, FLRT1, YBEY, WDR46, ZNF775, FLOT2, TGFBRAP1, ALG5, MEGF8, WDR97, UBXN2B, FBXL22, MKRN1, TNS2, KLHL17,
SSC5D, EMP3, MSH5, JUN, GABPB2, TMEM161B, PHB2, MYG1, LRRC75A, SOX1, DSN1, LTBP3, DNAAF9, AKT2, RNF225, CDCA5, LPIN1, CFAP276, SIX1, PCMTD2, ZNF296, WRAP73, B3GNT8, SDCBP2, DIXDC1,
FNBP1L, CCNL2, ZFHX3, ANKRD12, TARS1, SIK1, TUBGCP2, LRRC61, H4C4, TPX2, KLC2, TLE6, WNT9A, ZNF710, YARS2, CCDC78, PITPNM2, TMEM132A, TNK2, TRIM28, TAPBP, AP4B1, TMEM259, CENPT, BTF3L4,
CATSPERH, FAM174B, NFYA, ABHD14A-ACY1, PIM1, IQANK1, CSRNP1, RBM33, POLR1G, PBX1, LDLR, H2AC4, HYI, BANP, CIMIP2A, WTAP, SLC4A1AP, NEURL1B, H2BC5, LRRC24, KCTD14, AGAP2, NCK2, BCL2L2, IL4I1,
SUCLG1, HOOK3, H2AC13, CLDN3, SPATA2L, CNTROB, GTPBP2, MLST8, ST18, GPR162, SMAD7, RECQL4, POLR2L, ACTMAP, IGFBP5, CLIP2, SOX13, KDELR1, ITPRIP, SPAG8, MSH2, RHBDL1, SLF2, LIMS1, TFIP11,
GCK, RPS29, H2AC12, ZNRF3, HNRNPA3, LRATD2, SLC25A1, SETBP1, HSPG2, TBC1D17, IRF2BPL, HNRNPA0, MGME1, CSRP1, HEXIM1, MLXIP, IRAK3, CS, CHRAC1, MSH6, MID1IP1, KIAA0232, GULP1, ATPSCKMT, FAM20C,
LRRIQ3, SLC10A3, NNAT, LRRC45, TMEM125, BCL9L, SHARPIN, KCNH2, ZNF512B, LAMC1, HSPB6, TMEM131, KIF19, PPP1R37, ANKRD37, RPL35, TMEM182, SPPL3, SSNA1, ASCL1, PUM3, ANO8, CTRL, ILK, CADM2,
PRDX1, UBL4A, TIMELESS, TXNDC11, CBARP, MED16, HMBOX1, ARID3A, ZNF367, PANO1, ZNF511, SLC38A8, AGPAT1, TIGD3, NAA38, HOXB6, RBPJ, PLK3, ECH1, SAE1, TUBB4B, EPN1, NACC2, NUF2, ERAP1,
CEMP1, DRC10, GSS, PATZ1, SPEF1, SPHK2, SLC50A1, B4GAT1, BRICD5, MRPL38, LZTS3, SACK1E, IPO7, NUDC, ZBTB12, PSMC4, PRXL2C, YWHAG, LRR1, ACP2, EEF2, TP53INP2, PLEKHG5, CENPM, CEND1,
TUBD1, TP73, DLGAP4, XKR7, PRPF4, R3HDM4, TAF6, RASIP1, MBNL3, TRAM1, GHRH, TMEM177, ARL4A, HEY1, SMPDL3A, ID1, BAG6, VPS52, TTC3, PA2G4, RASGEF1B, ANAPC15, PKN1, PBX2, RPL28,
ENSA, S100A4, MRRF, MRPS12, AK7, ISCU, PES1, DDX54, METTL26, S100A1, C9orf78, RHBDF1, TSEN34, GLRX5, RNF41, MTHFD2L, OR51E2, RPS26, PTMA, MSANTD1, PYGO2, PSTK, H2AC6, MFAP1, LMBR1L,
NUMA1, MNT, HAGHL, CABLES1, REEP3, GCNT2, PELI2, TSC22D1, ALDH16A1, MDC1, TARBP1, RNF181, CDC25B, ADCK5, KRI1, DLL3, DBP, TLCD1, H2AC14, CYTH2, CNPY4, DPCD, P4HTM, CHD3, SCAI,
UBE2QL1, MARK2, BCL2, CTDP1, INTS8, BMF, MRAP2, RPL30, RABL6, CPVL, RPS5, PSAT1, LONP1, EXOSC8, SAXO6, CPSF1, P3H3, XBP1, RPS19BP1, VPS37C, ZNF526, ZNF532, BRD4, HNRNPU, MDK,
KMT2D, H1-5, MAML3, PFDN6, ADAMTS18, BCL2L2-PABPN1, WDR87, ZFP36, EPOR, FICD, IGFLR1, TOX3, ZNF3, KCNB2, VWA1, PTPRD, LRRC14, BCL2L1, C1orf50, TMEM88, ACTR3C, CCDC12, MYT1, PHF23, MCL1,
RGP1, TIRAP, H2BC15, FAAP100, CYB5A, NAT14, NFIX, SREBF1, SP2, API5, HYPK, SH2D6, MBOAT7, MCF2L2, BICDL2, TMEM141, STS, FAM178B, FUZ, BTBD19, TAF1D, EPHX1, DRG1, NELL1, KIF3B,
CNN2, MAF1, GTF3C2, FPGT, RPL8, SPEN, KCNAB3, NKAIN2, SPRR2F, YY1, TNFSF15, ABCA7, UGCG, BAD, SLC39A7, NXPH4, MAD2L1BP, MTA1, KLF3, CTXN1, MAPK8IP1, S100A2, RITA1, NUDT14, FAAH2,
TUBB2A, NBEAL1, CPLANE2, UBALD1, LAGE3, CDKN2C, SLC60A2, LMNB1, RREB1, CFAP298-TCP10L, EXTL3, STRBP, MAVS, VPS51, EXD2, PAXIP1, RPS16, AVPR1B, EEF1E1, ODC1, VMAC, H2BC17, SOX4, CLDN6, H4C13,
SETDB2-PHF11, TAF6L, RIPPLY3, RTBDN, SACK1F, RAB13, ZNF133, SH3BP4, YIF1A, WDR83OS, IPO13, PLEKHJ1, PCNT, CRELD1, NPFF, KASH5, MRPL49, C16orf95, CATSPERD, TXNDC12, DAGLA, SLC2A12, MAST1, ACTN4, POMT2,
SIK2, ZC3H4, ADAM15, MYO19, GSE1, RCC1, SPAG4, NUP107, HPS4, MPDU1, COPS7B, HOXD9, MCRIP2, CYB5D1, VARS1, WFIKKN1, NDUFB10, ARHGEF17, MAN2B1, PPCS, VPS50, ATP5F1D, POMT1, CLK1, PCSK2,
RNF19A, COBL, GRAP2, TMEM42, MOSPD1, EXOSC4, TTC7A, HSPA1B, LYSMD4, STARD3, PEMT, NAA20, STRN4, TLE2, AACS, SLC25A45, MCF2L, PCM1, H4C12, R3HCC1, CHD6, MAMSTR, PNKP, H4C9, ZNF233,
OARD1, ZBTB45, TMEM51, RAB18, H2BC14, CIRBP, PUM1, CADPS2, EMD, TSPAN11, ARID1A, LARGE2, ARPC5L, ABL1, RBM39, S100A13, CBX5, GRIN2D, MDM2, ARL6IP4, MRPL24, MRPL34, SAFB2, LY6G5C, SRP9,
SLCO3A1, TSC2, FBXL16, CORO7-PAM16, PSAP, ADIPOR1, TP53I11, DCDC2, ZMYM2, SYNGR3, TOX2, SEMA4C, LAMTOR1, MBLAC1, SPC24, UBE2M, C9orf72, RAB34, NALF1, HAUS8, FOXP1, MEST, DAAM1, CRTC1, PRR15L,
CAPN7, ING1, HNRNPL, EHBP1L1, CCDC183, RABGAP1L, NOD1, GET3, RGS5, C2, ANKRD65, SMARCD2, LZTFL1, FLAD1, NTN3, METTL27, STOML2, PTP4A3, ATF3, MARK1, HTR3C, TUBB3, HYAL2, MYL6B, SAMD10,
PBK, EDF1, TMEM181, MED25, RNASEH2A, TCF12, ZNF829, NSFL1C, NFKBIB, ETHE1, SLC25A22, LENG1, CDS2, CACHD1, CCDC28B, TMEM203, TMEM205, GRAMD2A, ERN1, HSPA4, RNF11, XRCC2, P3H1, TTC16, RICTOR,
TUBA1B, TIMM50, DYNLT4, TGFB2, JUND, CLIC1, SCAF11, WRAP53, RPL23A, SUSD6, PTPN23, ANKRD35, FCGRT, CHMP2A, KCNN4, GRIK3, B4GALT2, LIX1L, RNF186, PRMT1, HES1, PPCDC, UBE2B, SMC2, ANKRD18B,
SUPT7L, SAMTOR, BICRAL, SLC25A13, ASB8, GADD45G, PRPF6, ZC3H7A, MXD4, ELF3, RPA3, SRL, AHNAK, DNAJC25-GNG10, CDKL3, E2F1, ZMYND8, PC, PRELID3A, MEF2D, KITLG, SPTBN2, ETV6, PPP6R1, CANX,
ARHGEF39, GGCX, GRB7, AQP11, NRDC, NIBAN2, LOC102724428, MFHAS1, PIGW, PSD3, RRM2, NOLC1, H3C2, PLXND1, LMNA, SNX8, NDOR1, METTL1, GAPDH, SGCE, MDM4, AP4M1, NEB, TMEM238, HOXD12,
KCNJ11, SLC27A2, INTS1, SSX2IP, SLC38A6, KDM6B, USP30, H2BC12, NUP62, KCNMB2, EXO1, GLCCI1, TADA2B, HSP90AB1, ACOT8, MTURN, CKS2, H3C8, PTPN6, KRT8, SVOP, ZDHHC14, RINL, KRT80, USP20,
VMP1, DNASE2, RCAN3, TMEM198, CENPX, SARAF, PTMS, BUD31, LRRC10B, QRSL1, UBE2Q1, AP3S2, LIN37, PROSER3, DBH, IER5L, CAPRIN1, NAIF1, TFR2, FBL, ABLIM2, RECQL, MYH7B, TUFT1, BCR,
DDIT3, CEACAM6, CEP41, BTG2, ARID2, TSPAN16, ULK1, CEACAM5, NCS1, ILDR1, U2AF2, EXOSC5, EID2B, GGT7, ZSWIM4, CHN2, WDR76, SLC38A2, STX10, BTBD17, ATP8B1, WASF2, CCDC159, KRTCAP2, FBF1,
ZNF628, CHST7, ZNF837, COX18, S1PR2, KLF4, GRHL3, MRTFB, PIGP, SEC23B, TUSC2, HMGB3, MCM3AP, H3C4, CTDSP2, DDX11, DDRGK1, MATCAP1, HOXB4, C6orf47, JMY, LHFPL5, TTLL12, GFI1, GPRIN3,
PDRG1, CBLN2, MIDN, BLTP2, MRFAP1L1, HS6ST1, CHD7, LPCAT3, TMEM14B, DRC8, AARS1, ARHGEF2, MAPRE2, WIZ, CCDC167, UBE2S, RPL13A, AKR1A1, GSTZ1, ARC, SCRIB, ZNF26, HNRNPR, NMRAL1, STPG3,
CBLL1, LCA5, FARP1, TRADD, TMEM250, MYO9B, CENPU, PPP1R14B, EEIG1, FUT1, NELFB, H3C11, UBOX5, SETD1B, FLNA, DVL2, TTC9, TMEM184B, MGLL, GPRC5B, DNAH2, RFX1, BCOR, EIF3I, ZC3H10,
KIFC1, NFKBIE, NANOS3, SLC23A2, GTSE1, STX1A, TRAPPC8, MPHOSPH9, CDC42SE1, SLC12A4, DHX16, CENPB, PGP, SCAND1, HOXB5, LURAP1L, RPL10, REPIN1, TSNARE1, RIMKLA, ABHD11, PPP1R13L, B3GALT4, CSNK1D, NR3C1,
TUBA1C, PPIP5K2, FAM13B, CCDC102B, CHPF, DHRS13, EHMT2, H2AC7, POLR2E, TMEM229B, UBE2I, CDK4, NCOA3, ITPRID1, TM7SF3, ODAD3, GPR84, INSM1, ZIC2, TRIT1, SRRD, BAHCC1, PRUNE2, TMEM184A, DLX5,
CCNF, PHC2, GINS2, YWHAZ, TBC1D16, GPX4, SWSAP1, HMOX2, LGALS3BP, UMAD1, MICAL2, TMEM151A, NOXO1, KCNA1, RASD1, GPR137, KLHL36, NECAB3, MRPL36, ANKRD34A, FPGT-TNNI3K, WDR24, TREM1, DCDC2B, CXCR4,
VASN, CLTC, CDC34, CALR, CMIP, ZIC5, AIFM2, LIPT2-AS1, CXCR5, PNMA8B, SLC39A4, ZNF77, DMPK, SKIC2, TMEM63A, PROCA1, WDR44, VAV2, TRIR, RBM12, FKRP, LSM4, TRIM65, OAZ1, VAMP1,
CCNE2, CDKN1A, FAM120B, TMCC1, CEP250, TPD52, MPV17L2, FBXL8, EFEMP2, TEN1, CPA5, TSPAN31, IP6K3, DCLRE1B, SFN, SYT7, H3-3B, TSPAN8, HOXD10, MORN3, SIRT5, PLCB3, SCAMP4, RPS6KB1, TARDBP,
ZCWPW1, HSF4, ATP5IF1, ATP6V0A2, BCL7A, PCBP1, NR1H3, TFAP4, HEXB, NUTF2, SIX4, ARK2N, HIPK1, PSENEN, CYP27B1, GAS2L3, AMH, RIC8A, NBEAL2, MED21, NPL, SBF1, DLG4, SLC7A11, SLC35D3,
ZNF341, RAB3B, RNF138, TPP1, SLC25A25, SULT1A1, WHRN, NRM, ATP5MG, IQCC, SPSB2, SIX5, H2BC13, PSMC5, RAD23A, SNRPA, CDK10, PNPO, FADD, SBNO1, EPCAM, RPL29, RXFP4, DDX19B, WDSUB1,
MED15, C21orf58, MYH9, TLE3, AP2A1, RAI1, MGST2, SCAF1, SP6, PIPOX, TRAPPC1, ZBTB7C, PINLYP, HDGF, PDE4DIP, CUEDC1, BAZ1B, GLI1, TP53INP1, H2AC8, ISYNA1, MGRN1, LAG3, TTC39C, SLC67A2,
TGOLN2, SMPD2, ADSL, ATG101, CYBA, AGAP3, H1-1, RALGDS, ENO1, ATP2C1, BCKDHA, GOLPH3, HEPACAM2, DHX9, INHBC, TRAF4, CD63, EXOC3, TCF4, CDK2AP1, HS3ST6, AHDC1, GGNBP2, CHD2, TOB1,
MATR3, SOX2, VLDLR, RXRB, FAM222A, KICS2, MAP1LC3A, RAB26, C6orf89, PPRC1, CCDC110, POLR3GL, GLG1, PANK2, LRRC23, ZXDA, ZBTB18, PHF1, TFEB, SOX15, GCNT1, PICALM, DCAF7, LY6G6F, TMEM109,
PBXIP1, HCFC1, SPIN4, LPGAT1, PGAP6, CRYBA2, CFL1, PTRH2, RPLP1, BRIX1, DYNC2I1, KLHL12, FHL2, PPP1CA, OVOL3, FGF21, RRAS, CRIP1, SYT4, GEMIN7, UAP1L1, C12orf42, CEP295, CYP51A1, UBC,
ATP6V0C, DENND4A, DNAJB13, DDIT4, DDA1, PANX1, WHR1, KDM1B, STXBP5, SART3, ZBTB7B, ARID1B, RAB11A, TRMT1, SYVN1, CAMTA1, TMEM63B, INTS9, DNAJC25, ZNF420, IER2, MADD, RHOT2, HSPBP1, TEAD1,
DRC4, AGO2, SPATA4, UCKL1, DDX39A, RRP8, ABHD16A, H2BC11, CRMP1, ANTKMT, NFE2L2, HOXB9, TBC1D10C, TACC2, HOXB7, CYB561, MGAT4B, DLGAP1, LRRC74B, SOX12, SETDB2, KMT5C, ZNRD2, PTK6, DBNDD2,
PNPLA2, HOXD8, NPM2, CDC26, GCA, KCNH8, IGSF3, ENO2, CAB39L, DPM2, GOLGA7B, ITPR3, SLC38A10, CDK5RAP1, H4C2, SRCIN1, RAB3D, ARHGEF19, RPS9, PPP1R1B, KCNK4, MUS81, STUB1, ESRP2, NUAK2,
SLC37A1, NAV2, ITPA, HOXD11, SMIM45, DBNDD1, PRDM11, ZMYND12, H4C8, TCN2, TBCB, SLC33A2, ZNF737, SVIP, LRTOMT, PPP1R35, MAP6D1, NUDT16L1, NELFE, ZBTB20, SPIRE2, SERPINB8, HES6, C9orf43, UNK,
DUSP10, SH3GL2, FRMD8, BTBD3, FDXACB1, PTOV1, NOL3, NACC1, HOXB8, SLC16A11, LTBR, METRN, CSTF3, GPSM1, NTHL1, INSIG1, ZNF451, C8orf82, EMG1, EFHD2, DHX8, PDAP1, CBX3, UGGT1, RPL7L1,
RASSF3, KRTAP10-3, SCGN, PEX5L, ZNRF2, NDUFS6, RGL2, TFF3, PEG10, TP53, TRPM1, FOXK2, ACY1, BCL6, SHB, LRBA, PUDP, HSD17B4, STEAP3, ZNF513, CSRNP3, RNF5, GRP, ELAPOR1, SNX5,
PIAS3, SNRPE, WDR31, MAP3K12, GTF2A1, ZSWIM3, ATG2A, ODAD1, ZNF580, CHRM4, EPPK1, HPD, MAP1LC3B, DAZAP1, H4C1, H1-4, GSK3A, POLE3, ID4, RNF183, LSM7, DLL1, ID3, C20orf96, RPL3,
PAM, RING1, HIPK3, H2AZ2, GATAD1, HMG20B, PCNA, JUNB, CYRIB, RBM38, MSRA, AAAS, ERCC1, DPH2, H3C12, RNF151, KRT7, NDRG1, ATP11A, TBC1D24, TRPT1, F11R, MED17, CASZ1, BLCAP,
BKGD, HSPA1A, NFIC, USP48, CORO1A, LINC02983, C1QTNF1, KIFC2, FGGY, SCRN2, NDUFA11, RPS18, MXD1, DMTF1, GGCT, SAPCD2, GAB2, CD68, YBX1, ELAVL3, MCFD2, SPPL2B, MYO5C, CMPK2, LFNG,
USP13, PLEKHG2, SLC44A1, PPP1R18, JAG2, GTPBP3, SDF2, C20orf144, C20orf203, NEK8, ATP6AP2, TUBA1A, ZFTRAF1, SHC1, NR2F6, MAFK, TRMT5, GRWD1, TMEM143, GALNT18, JMJD8, BCAP31, SERINC4, CALM3, POLL,
MTMR12, PRMT2IP, TRAPPC9, OR51D1, INPP5E, ZNF575, RPRD2, SRSF7, TUT1, PFN2, NCALD, LIPE, VEGFB, POT1, HNRNPA1, PIGT, TRIM9, ORAI1, PMVK, DUSP4, PPP1R12C, RTN4IP1, SLC27A5, CLDN9, ZC3H12C,
NFIB, LENG8, NPDC1, POLR2I, CLCC1, ATG16L2, SLC1A5, USP36, SYPL1, SERTAD1, TEDC1, LONRF2, AGER, MDGA1, OGFOD2, TERT, CORO7, RCAN1, ZNF576, RPL18, TTC14, GPSM3, CIC, IRF3, POU2AF3,
APP-DT, KHDC4, HNRNPA2B1, ZBTB22, PSMG3, MAPKAPK2, IL17C, PLXNA2, BCL2L12, C22orf15, UFC1, GABARAP, MFSD2A, LMO7, BRD2, TRIM46, FOXJ1, STMN2, SH3BP2, BRMS1, ASTN2, KMT2B, USE1, TMEM187, SREBF2,
ENTPD2, CAPN5, APOM, SYNGAP1, ADAT3, TMEM230, BAZ2A, PER1, HOXB3, NCAPD2, CITED2, C19orf53, PPOX, RALYL, SERF2, HOOK2, NOL4, CLTCL1, CBY3, FAU, KMT5A, ZNF223, ATAD2, EPB41L4B, PPIL6,
ITPKB, YJU2B, AP5S1, FBXO41, KCNIP3, GOLT1B, ID2, TPGS1, MYL6, ANO9, TRIB2, NHERF2, RPS15, FUT2, SCRN3, USP47, CA5A, FIZ1, RFTN1, SEC61B, NR4A1, SAFB, WDR83, U2AF1L4, ACE
